Organism: Homo sapiens
Source: Harmonizome dataset Pathway Commons Protein-Protein Interactions
Set type: interacting protein
Association: protein-protein associations from low-throughput or high-throughput protein-protein interaction data
Measurement: association by data aggregation

Genes (596):
AAR2, AASDHPPT, ACACA, ACSL4, ACSS2, ACTA2, ACTB, ACTBL2, ACTG1, ACTG2, ACTN1, ACTN4, ACTR10, ACTR1A, ACTR1B, ACTR3, AGR2, AHNAK, AIMP1, ALB, ALYREF, ANAPC1, ANAPC2, ANAPC4, ANAPC7,
ANP32B, ANPEP, ANXA11, ANXA2, ANXA4, ANXA7, ANXA8, ANXA8L1, AP1B1, AP2A1, AP2B1, AP3D1, AP3S1, APC, APC2, APEX1, ARCN1, ARF1, ARF4, ARFGEF2, ARHGAP1, ARHGAP21, ARHGDIB, ARHGEF6, ARL2,
ARPC5L, ARR3, ARRB1, ARRB2, ASAH1, ATP6V1A, ATP6V1B2, ATP6V1C1, ATP6V1E1, ATP6V1H, AXIN1, BABAM2, BAG6, BCLAF1, BLNK, BOLA2, BPNT1, BSG, BTG3, BZW1, BZW2, C11ORF48, C11orf58, C1QBP, CA2,
CALM1, CAMK2D, CAND1, CAPG, CAPN1, CAPZA1, CAPZA3, CAPZB, CASP10, CASP3, CBS, CCDC22, CCNA2, CCNB1, CCNB2, CCNO, CCT6A, CD2AP, CD46, CD9, CDC23, CDC25C, CDC27, CDK1, CDK13,
CDK17, CDK3, CDK5, CDK7, CDKN1B, CDKN1C, CES2, CFL1, CHMP2A, CHUK, CKS1B, CKS2, CLIC1, CLINT1, CLNS1A, CLTA, CLTB, CLTC, CLTCL1, CNOT1, CNOT10, CNOT11, CNOT12, CNOT2, CNOT3,
CNOT6, CNOT6L, CNOT7, CNOT8, CNOT9, COASY, COG1, COG4, COG6, COMMD5, COPA, COPB1, COPB2, COPG1, COPG2, COPRS, COPS2, COPS3, COPS4, COPS5, COPS6, COPS7A, COPS7B, COPS8, COPZ1,
CORO1C, CPNE1, CPS1, CSE1L, CSK, CSNK1A1L, CSNK2A1, CTNNA1, CTNNB1, CTNND1, CTPS1, CTTN, CUL2, CUL3, CUL4A, CYFIP1, DBN1, DCD, DCTN1, DCTN2, DCTN3, DCTN4, DCTN5, DCTN6, DDB1,
DDX1, DDX3X, DDX5, DGKE, DGKZ, DHX15, DKC1, DNAAF5, DNM1L, DNM2, DRG1, DSTN, DTYMK, DYNC1H1, ECPAS, EDIL3, EEF1A2, EEF2, EFHD2, EFTUD2, EHD1, EHD4, EIF2AK4, EIF4A1, EIF4B,
ELAVL1, ELMO1, ENO1, EPB41L2, ERH, ESPL1, ESYT1, EXOC4, EZR, FANCD2, FANCI, FASN, FBL, FCSK, FHL2, FIG4, FLNA, FLNB, FLNC, FNTA, FNTB, FOLR1, FSCN1, FUBP1, G3BP2,
G6PD, GAPDH, GDI1, GDI2, GLMN, GNAI2, GNB1, GNB2, GNB4, GNE, GPA33, GPN1, GSK3B, GSN, H1-1, H1-10, H2AC21, H2BC17, HDAC2, HMGB1, HNF4A, HNRNPA0, HNRNPA1, HNRNPA1L2, HNRNPC,
HNRNPD, HNRNPF, HNRNPH1, HNRNPH2, HNRNPK, HNRNPM, HNRNPR, HNRNPU, HSP90AB1, HSPA1B, HSPA1L, HSPA5, HSPA8, HTATSF1, HUWE1, IDE, IFRD1, IGF2BP1, ILF3, IPO4, IPO5, IQGAP1, IQGAP2, IQGAP3, KCNAB1,
KCTD10, KHDRBS1, KIF23, KIF24, KIF5B, KLC1, KLC4, KLHL2, KNTC1, KPNB1, KRT1, KRT9, LAP3, LASP1, LBR, LDHA, LDHB, LEO1, LGALS4, LIMA1, LRRK2, LTN1, MAD1L1, MAP1B, MAP7,
MAPK1, MAPK3, MAPK8, MCM3, MCM5, MICAL3, MINPP1, MISP, MOB1A, MROH1, MSN, MVB12A, MX1, MYH10, MYH11, MYH14, MYH9, MYL12B, MYL6, MYL6B, MYO1B, MYO1C, MYO1E, MYO1F, MYO6,
NAA10, NADSYN1, NAP1L1, NCAPG, NCKAP1, NDE1, NDEL1, NEDD4, NEXN, NKTR, NOLC1, NONO, NOP10, NOP56, NPM1, NRF1, NSUN2, NTPCR, NUCLEOLIN, OBI1, OLA1, OSBP, OXSR1, P4HB, PABPC1,
PABPC3, PABPC4, PAFAH1B1, PAFAH1B2, PAFAH1B3, PAICS, PALM2AKAP2, PAN2, PCBP1, PCNA, PDCD10, PDCD6, PDIA3, PDLIM7, PDXK, PFKFB2, PFKFB3, PFKL, PFKM, PFKP, PGK1, PHGDH, PIP4K2C, PKM, PKMYT1,
PLA2G4A, PLAA, PLCB3, PLCD3, PLEC, PLEK2, PLIN3, PLS1, PLS3, POLR1A, POLR1B, POLR1F, POTEKP, PPIA, PPIB, PPL, PPM1A, PPM1B, PPP1CA, PPP1R12A, PPP1R18, PPP2R1A, PPP2R2A, PPP5C, PRC1,
PRDX1, PRKCA, PRKDC, PRMT1, PRMT5, PRPF8, PRPS2, PSMG1, PTBP1, PTER, PTMA, PXN, PYGB, RAB10, RAB11A, RAB11B, RAB11FIP5, RAB15, RAB5B, RAB5C, RAB7A, RAC1, RAC2, RACGAP1, RACK1,
RAN, RANGAP1, RAVER1, RBBP6, RBM10, RCC2, RDX, RIGI, RPL12, RPL14, RPL15, RPL18, RPL18A, RPL21, RPL22, RPL28, RPL3, RPL31, RPL6, RPL7, RPL7A, RPLP0, RPLP1, RPLP2, RPN2,
RPS13, RPS17, RPS19, RPS3, RPS3A, RPS6, RPS7, RPS8, RPSA, RSU1, RTKN2, SAG, SART3, SCP2, SCYL2, SDC3, SDHA, SEC23A, SEC31A, SELENBP1, SEPTIN2, SEPTIN7, SEPTIN9, SERBP1, SERPINB1,
SERPINB5, SERPINB6, SET, SETD3, SF3B1, SF3B2, SF3B3, SFPQ, SGTA, SH3D19, SH3GL2, SH3KBP1, SHCBP1, SKP1, SKP2, SMG1, SNAP29, SNRNP200, SNRNP40, SNRPD1, SNRPD2, SNX1, SNX2, SPECC1, SPIN1,
SPIN3, SPINDOC, SPRR2A, SPRR2B, SPRR2E, SPTAN1, SPTBN1, SPTBN2, SRP14, SRP68, SRP72, SRRM2, SSBP1, ST13P4, STARD10, STAT1, STAT3, STIP1, STK38, STRAP, STRN3, STX3, SUPT16H, SVIL, SYNJ2,
TAB1, TAF1, TAGLN2, TALDO1, TCOF1, TFRC, TGM2, THRAP3, TJP1, TKFC, TLN1, TMOD3, TMPO, TNPO1, TOB2, TP53I3, TPM2, TPM3, TPT1, TRIM28, TRIM29, TRPV4, TTC39B, TUBA1A, TUBA1C,
TUBA3C, TUBA4A, TUBA8, TUBB2A, TUBB3, TUBB4A, TUBB4B, TWF2, TYMP, UBA1, UBA52, UBB, UBC, UBE2O, UBQLN1, UBQLN2, UBR5, UBXN1, UNC45A, USO1, VAC14, VIM, VPS35, VSNL1, WDR11,
WDR26, WDR77, WEE1, WNK1, XPO1, XPO4, XPO5, XPO7, XPOT, XRCC5, XRCC6, YBX1, YBX3, YWHAB, YWHAE, YWHAG, YWHAH, YWHAQ, ZRANB2, ZW10, ZWILCH

Gene set: CAPZA2
capping protein (actin filament) muscle Z-line, alpha 2. The protein encoded by this gene is a member of the F-actin capping protein alpha subunit family. It is the alpha subunit of the barbed-end actin binding protein Cap Z. By capping the barbed end of actin filaments, Cap Z regulates the growth of the actin filaments at the barbed end. [provided by RefSeq, Jul 2008] (NCBI Entrez Gene Database, 830)
Link: http://www.ncbi.nlm.nih.gov/gene/830
